microRNA set: hsa-miR-106a-3p
Species: Homo sapiens
Database: miEAA, NPInter precursor

microRNAs (4):
- hsa-mir-196a-2
- hsa-mir-210
- hsa-mir-4519
- hsa-mir-4720
